# Hermansky-Pudlak syndrome

Organism: Homo sapiens
Source: Human Protein Atlas

Genes (11):
- HPS5 (HPS5 biogenesis of lysosomal organelles complex 2 subunit 2)
- HPS1 (HPS1 biogenesis of lysosomal organelles complex 3 subunit 1)
- HPS3 (HPS3 biogenesis of lysosomal organelles complex 2 subunit 1)
- BLOC1S6 (biogenesis of lysosomal organelles complex 1 subunit 6)
- AP3D1 (adaptor related protein complex 3 subunit delta 1)
- BLOC1S3 (biogenesis of lysosomal organelles complex 1 subunit 3)
- AP3B1 (adaptor related protein complex 3 subunit beta 1)
- HPS4 (HPS4 biogenesis of lysosomal organelles complex 3 subunit 2)
- HPS6 (HPS6 biogenesis of lysosomal organelles complex 2 subunit 3)
- DTNBP1 (dystrobrevin binding protein 1)
- BLOC1S5 (biogenesis of lysosomal organelles complex 1 subunit 5)
